Organism: Homo sapiens
Source: Harmonizome dataset Sanger Dependency Map Cancer Cell Line Proteomics
Set type: cell line
Association: gene-cell line associations by differential expression of genes across cell lines
Measurement: protein expression by mass spectrometry

Higher abundance (97):
- NEU1 (neuraminidase 1)
- SPATS2L (spermatogenesis associated serine rich 2 like)
- ADD3 (adducin 3)
- SDC1 (syndecan 1)
- NSDHL (NAD(P) dependent 3-beta-hydroxysteroid dehydrogenase NSDHL)
- TRIP12 (thyroid hormone receptor interactor 12)
- MAVS (mitochondrial antiviral signaling protein)
- MED24 (mediator complex subunit 24)
- ZC3H7B (zinc finger CCCH-type containing 7B)
- SPTAN1 (spectrin alpha, non-erythrocytic 1)
- ERLEC1 (endoplasmic reticulum lectin 1)
- ACAA2 (acetyl-CoA acyltransferase 2)
- ITGA2 (integrin subunit alpha 2)
- TGFB2 (transforming growth factor beta 2)
- SLC12A9 (solute carrier family 12 member 9)
- NES (nestin)
- GNB2 (G protein subunit beta 2)
- CDH6 (cadherin 6)
- GNA11 (G protein subunit alpha 11)
- GPC6 (glypican 6)
- RALB (RAS like proto-oncogene B)
- LMAN2L (lectin, mannose binding 2 like)
- TPCN1 (two pore segment channel 1)
- VAMP7 (vesicle associated membrane protein 7)
- SUN2 (Sad1 and UNC84 domain containing 2)
- LPCAT1 (lysophosphatidylcholine acyltransferase 1)
- EFNB1 (ephrin B1)
- NF2 (NF2, moesin-ezrin-radixin like (MERLIN) tumor suppressor)
- ARNT (aryl hydrocarbon receptor nuclear translocator)
- RPGRIP1L (RPGRIP1 like)
- CYB5R3 (cytochrome b5 reductase 3)
- ATP2B1 (ATPase plasma membrane Ca2+ transporting 1)
- AP2M1 (adaptor related protein complex 2 subunit mu 1)
- DAPK3 (death associated protein kinase 3)
- AP2S1 (adaptor related protein complex 2 subunit sigma 1)
- GALNT2 (polypeptide N-acetylgalactosaminyltransferase 2)
- TMUB1 (transmembrane and ubiquitin like domain containing 1)
- MOGS (mannosyl-oligosaccharide glucosidase)
- THBS1 (thrombospondin 1)
- GEMIN4 (gem nuclear organelle associated protein 4)
- SGPP1 (sphingosine-1-phosphate phosphatase 1)
- SYNPO (synaptopodin)
- FUT8 (fucosyltransferase 8)
- APOL2 (apolipoprotein L2)
- GNAI1 (G protein subunit alpha i1)
- DNAJB2 (DnaJ heat shock protein family (Hsp40) member B2)
- LOC101926989
- GNAS (GNAS complex locus)
- MED30 (mediator complex subunit 30)
- CLPTM1L (CLPTM1 like)
- CDH2 (cadherin 2)
- NPHS1 (NPHS1 adhesion molecule, nephrin)
- GNB3 (G protein subunit beta 3)
- ITGB6 (integrin subunit beta 6)
- GOPC (golgi associated PDZ and coiled-coil motif containing)
- ADGRE5 (adhesion G protein-coupled receptor E5)
- ELMO2 (engulfment and cell motility 2)
- ARMC10 (armadillo repeat containing 10)
- DHX37 (DEAH-box helicase 37)
- PCYOX1 (prenylcysteine oxidase 1)
- FUNDC2 (FUN14 domain containing 2)
- BHMT (betaine--homocysteine S-methyltransferase)
- RAB27A (RAB27A, member RAS oncogene family)
- CD99L2 (CD99 molecule like 2)
- FLRT3 (fibronectin leucine rich transmembrane protein 3)
- MICAL2 (microtubule associated monooxygenase, calponin and LIM domain containing 2)
- PLOD3 (procollagen-lysine,2-oxoglutarate 5-dioxygenase 3)
- GNAI3 (G protein subunit alpha i3)
- OA25
- SOD2 (superoxide dismutase 2)
- SOX6 (SRY-box transcription factor 6)
- MTR (5-methyltetrahydrofolate-homocysteine methyltransferase)
- RAB11FIP5 (RAB11 family interacting protein 5)
- H2AC3P (H2A clustered histone 3, pseudogene)
- AIFM1 (apoptosis inducing factor mitochondria associated 1)
- CRBN (cereblon)
- GLS2 (glutaminase 2)
- STAG1 (STAG1 cohesin complex component)
- SPTBN1 (spectrin beta, non-erythrocytic 1)
- HIP1 (huntingtin interacting protein 1)
- SLC30A1 (solute carrier family 30 member 1)
- PLXNB2 (plexin B2)
- TGFBI (transforming growth factor beta induced)
- SCAMP4 (secretory carrier membrane protein 4)
- FNDC3B (fibronectin type III domain containing 3B)
- AP2A2 (adaptor related protein complex 2 subunit alpha 2)
- PITPNM1 (phosphatidylinositol transfer protein membrane associated 1)
- SIX1 (SIX homeobox 1)
- CD151 (CD151 molecule (Raph blood group))
- ECE1 (endothelin converting enzyme 1)
- LAMP2 (lysosome associated membrane protein 2)
- SERPINE1 (serpin family E member 1)
- CEMIP (cell migration inducing hyaluronidase 1)
- ATL2 (atlastin GTPase 2)
- RPUSD3 (RNA pseudouridine synthase D3)
- NEXN (nexilin F-actin binding protein)
- RASA1 (RAS p21 protein activator 1)

Lower abundance (98):
MRPS25 GABPA TMSB4Y GLRX5 AKR7A2 HTRA3 RAB28 PDRG1 AVEN MCAT PYCR2 TFG COPS4 CHD8 BCKDHB CCDC73 SH3PXD2B TANC1 TPD52L1 LAMB2 COASY PSPC1 BIRC6 CREB1 ARL6IP4
APEH BUB1B TGFBR2 GAK METTL14 NIT2 DSC2 GATM RABGAP1 UBE2V2 RBM34 C1QTNF6 BRD9 OGFR UBAP1 LTBP1 YAP1 RBM4 TRUB1 TERF2 MRPL46 SNX5 HSD17B7 KCNH1 CELSR1
XYLT2 SIGMAR1 HMGN1 TSNAX TAX1BP3 PPIE MRPL55 UBE3A MRPS11 RTTN LSM2 PRKRIP1 SAAL1 STK4 SORL1 MED6 VPS13C MAT2A PQBP1 SF3A1 LSM6 NRBF2 ATAD1 PDS5B TCERG1
TAF6 INPP5F MIF MAT2B PRIM1 WFIKKN2 RPA1 MB ATP6V1G1 ATP6V0A2 ACSF3 RNF25 ZFP91 PET100 MLH1 TONSL LDHB GSPT2 FLYWCH2 PHF3 TIMM17B MTA1 TRIM65

Gene list: JHH-2
cell line derived from Hepatocellular Carcinoma Unknown (Cell Model Passports, SIDM00617)
Link: https://cellmodelpassports.sanger.ac.uk/passports/SIDM00617
